ZFP90 (ZFP90 zinc finger protein)
Homo sapiens, ChEA3 tissue library, osteoblast

Content: genes co-expressed with the factor in samples of this tissue

Co-expressed genes (300):
POLI, IFT80, RCOR3, SH3YL1, CARF, RNPC3, ZNF84, SLC25A36, TTBK2, DMTF1, ZNF181, CCPG1, DPY19L4, ZNF441, TMEM106B, SESN3, ZMAT3, FBN1, WDR11, STX7, IQSEC1, SPPL2A, SLC35A1, ZNF224, TTC14,
ZNF10, NHLRC3, BMPR2, SPIN3, UBN2, TUBE1, TRPC1, AMY2B, VPS13A, ARHGEF37, PHKB, CATSPERE, RNF170, BBS2, ZNF334, HCFC2, ZFP62, NAALADL2, ARHGAP5, RP11-295P9.13, BCLAF3, SEL1L, UBXN2B, ZNF577, RALGAPA1,
FGF14, DOP1A, ZNF33A, PRMT2, NHLRC2, ZSCAN26, GAB1, ZNF248, BMI1, PPM1A, RNF139, SOS1, ZMYM5, ZDHHC17, EPS15, CCDC80, TCEA1, RNF103, NBPF12, NPIPB4, RALGAPB, PGAP1, PREPL, N4BP2L2, CCDC39,
RP11-30L15.4, KLHDC1, PEX1, ZKSCAN8, NAPEPLD, CEP126, CLIP4, LRRC37A3, LANCL1, SAXO6, FAM13B, FBXL17, KIAA0753, ZFP28, KRIT1, SKIL, MMAA, S100PBP, ZNF655, ETAA1, ZBTB1, SH3BP5, BMS1P1, CAMK1D, SLC66A3,
CEPT1, FAM8A1, KIAA0232, SERAC1, BRD10, ZNF615, USP25, AF011889.5, PCMTD1, SLC38A2, PLEKHA1, ATP11B, HECTD2, GTF2I, BMPR1A, FBXO3, RP11-266K4.1, ANAPC4, ARID4A, SOS2, MTX3, CAPN7, INSIG2, SESTD1, ZBTB37,
ZNF846, CTD-2623N2.3, ZMYM2, C6orf89, PLXDC2, SLC35A5, ZNF667, NEK1, TRAPPC11, ZNF529, DCAF17, UBTD2, SNX14, TTC13, AFTPH, GLG1, VAMP4, SCYL3, CFAP44, AMACR, ZNF12, PCNX1, ZNF418, RP11-632K20.7, MKLN1,
SEPSECS, TMED10, ARHGAP32, ZKSCAN1, TAS2R4, CLIP1, XPOT, GOLM2, SENP6, PTPRM, ZNF44, IL1RAP, ERMARD, ZNF91, MPDZ, OGA, MAP3K2, ZNF624, NSD3, FYRD1, TP53INP1, JMY, NADK2, ZNF449, TM9SF2,
ANK2, PTPN4, MON2, FEM1B, PJVK, ZBTB11, OGT, TMEM67, LATS1, ADAMTS10, ZNF528, ZMYM6, ADD3, IFNAR1, RNF146, LMBRD2, SLC30A4, RNF19A, FPGT, ULK2, LPGAT1, ZNF404, SNX13, SERINC1, ZNF160,
BRAF, ZNF251, PFN1P2, POGZ, ZFP2, CGGBP1, FBXO25, UHRF2, RRM2B, PRKAR1A, TOR1AIP1, IARS1, FCHO2, HYCC2, AMZ2P1, ZNF135, LRRC27, DMGDH, UBE2Q2P1, RIMKLB, KLF8, ZNF354C, CHIC1, SMIM14, ZNF780B,
ZNF83, PCDHB13, FBXL3, MFSD8, ATOSA, OXR1, OR2C3, RCBTB2, CASD1, DCAF10, ESYT2, DNAH1, SIPA1L1, DCUN1D4, PCDHB14, AGGF1, PSEN1, TARBP1, RAB11FIP1P1, CLDN18, ZDHHC21, DCAF8, NEO1, LRRC49, SAMD8,
CMTR2, ACAD11, RRAGB, RTN3, GTF2IRD2B, AKAP11, ZNF436, RBM39, RBL2, GS1-124K5.10, COL8A2, RBM26, ZNF701, ANKRD10, FAM20B, RBM33, NKTR, TMX4, SCAF11, CCDC180, SPAST, GABPA, GOLGA6L5P, BICRAL, MYSM1,
LMBRD1, CPLANE1, ZNF197, MFAP5, BIVM, BCKDHB, LRP11, ODR4, TBC1D5, ATF2, PLA2G12A, DDHD2, ZNF638, TRIM13, EFCAB13, SUPT7L, DDR2, DMXL1, RBMS1, CCDC146, TDRD6, ECM2, TBC1D12, FAABTP, UBXN7
